Disease: Breast Neoplasms
Species: Homo sapiens
Database: Comparative Toxicogenomics Database
Identifier: MESH:D001943

Marker or mechanism genes (524):
- ABCA8: PMID 35191604
- ABCB1: PMID 22311042
- ABCC1 (ATP binding cassette subfamily C member 1 (ABCC1 blood group)): PMID 25078270
- ABCG2 (ATP binding cassette subfamily G member 2 (JR blood group)): PMID 10930538
- ABL1: PMID 20234815
- ACACB: PMID 35191604
- ACHE: PMID 23063927
- ACTA2 (actin alpha 2, smooth muscle): PMID 25330770
- ACVR1: PMID 23180569
- ADAM10: PMID 16583263
- ADAM33: PMID 30226539
- ADAMTS1: PMID 23289900
- ADAR: PMID 28188287
- AGR2 (anterior gradient 2, protein disulphide isomerase family member): PMID 20531310
- AHR: PMID 21515334, 22296396
- AKAP12: PMID 16298037
- AKT1: PMID 20228224
- AKT2: PMID 19075277
- ALDOA: PMID 20562527
- ALK: PMID 29915430
- ALKBH8: PMID 27811057
- ANGPTL4: PMID 21489049
- ANKRD34A: PMID 29915430
- APC2: PMID 18507500
- APOBEC3A: PMID 24728294
- APOBEC3B: PMID 23389445, 23852168, 24728294, 27643540
- APRT: PMID 17659439
- AR: PMID 21633166, 22174584
- ARF1: PMID 27517156
- ARHGDIA (Rho GDP dissociation inhibitor alpha): PMID 20562527
- ARID1A: PMID 31932695
- ARRDC3: PMID 25038754
- ARTN (artemin): PMID 20305694
- ATG10: PMID 29915430
- ATM: OMIM 114480
- ATP6AP1L: PMID 29915430
- ATP7B: PMID 11802810
- AURKA: PMID 18497064
- B4GAT1 (beta-1,4-glucuronyltransferase 1): PMID 29915430
- BAG1: PMID 19066611
- BAP1: PMID 25231345, 26719535
- BARD1: OMIM 114480
- BCAR3: PMID 19075277
- BCAR4: PMID 20859285, 21506106
- BCHE (butyrylcholinesterase): PMID 23063927
- BCL2: PMID 12517783, 16954440, 23621182
- BCL2A1: PMID 16298037, 17659439
- BGN: PMID 35234341
- BIRC2 (baculoviral IAP repeat containing 2): PMID 25330770
- BIRC5: PMID 16322251, 16818634
- BMP2: PMID 16298037
- BMP4: PMID 23180569
- BMPR2: PMID 23180569
- BRCA1: PMID 10788334, 15750629, 15894690, 18066063, 20135344
- BRCA2: PMID 20135344, 22614657, 28825726
- BRF1: PMID 32198086
- BRIP1: OMIM 114480
- BTN3A2 (butyrophilin subfamily 3 member A2): PMID 29915430
- C1QBP (complement C1q binding protein): PMID 21466612
- CADM1: PMID 17260099
- CASP7 (caspase 7): PMID 16583263
- CASP8: PMID 15601643, 17293864, 17450141, 29915430
- CAT: PMID 25322848
- CAV1: PMID 19234134, 19288272, 20562527, 21501481
- CCL20: PMID 16298037
- CCND1 (cyclin D1): PMID 12839951, 17255770, 19636701, 20948315, 23839043
- CCNE1: PMID 19385967, 23624423
- CCNH: PMID 30705370
- CCT5: PMID 17659439
- CD109: PMID 18507500
- CD40: PMID 17043144
- CD74: PMID 19602265
- CDA (cytidine deaminase): PMID 10811482, 25330770
- CDH1: PMID 17520682, 19839049, 23921149, 24014025
- CDH2: PMID 27811057
- CDH5: PMID 18507500
- CDKN1B (cyclin dependent kinase inhibitor 1B): PMID 17092400
- CDKN2A: PMID 20948315
- CENPF: PMID 17659439
- CFL1: PMID 20562527
- CHEK1: PMID 25688741
- CHEK2: PMID 11967536, 12690581, 15122511, 18297428
- CLDN1: PMID 19579870, 24014025
- CLDN4: PMID 19142967
- CLIC1: PMID 20562527
- CLUL1: PMID 21466612
- CMC2 (C-X9-C motif containing 2): PMID 17659439
- CNR2 (cannabinoid receptor 2): PMID 16818634
- COL7A1: PMID 18507500
- COMT: PMID 15455371, 16077979, 9407957
- COTL1: PMID 20562527
- CPT1A: PMID 25151356
- CRHR1: PMID 29915430
- CSF1: PMID 16618760
- CSF1R: PMID 16618760
- CSF3: PMID 12926135, 16076697, 16298037, 17047649, 7541186
- CST6: PMID 17043665
- CTNNB1: PMID 12165863, 25330770
- CTU1: PMID 27811057
- CTU2: PMID 27811057
- CXCL12: PMID 18521742
- CXCL2: PMID 16298037
- CXCL3: PMID 16298037
- CXCL8: PMID 16298037, 17516992
- CXCL9: PMID 18925433
- CXCR4: PMID 25753200
- CYP17A1: PMID 19913079, 34426286
- CYP19A1: PMID 11850205, 19639193, 23342035, 28112739, 29701941
- CYP1A1: PMID 16792888
- CYP1B1: PMID 16298037, 17297925
- CYP24A1: PMID 16280049
- CYP2D6: PMID 19597703
- CYP3A4: PMID 15496535
- DAP3: PMID 21466612
- DDIT3: PMID 14604972
- DEK: PMID 27811057
- DEPP1: PMID 16298037
- DES: PMID 25330770
- DHFR: PMID 21501481, 28188287
- DIO3: PMID 25330770
- DKK1: PMID 18283316
- DLL1: PMID 21036696
- DLL4: PMID 21036696
- DNMT1: PMID 22520950, 28544374
- DNMT3A: PMID 22520950
- DNMT3B: PMID 18221536, 22520950
- DPYD: PMID 19020767
- DSC3: PMID 16799634
- DTX3: PMID 25151356
- DYNC2H1: PMID 25330770
- E2F1: PMID 14672398
- EEF1B2: PMID 20562527
- EEF2: PMID 20562527
- EFEMP1: PMID 19115204
- EFNA1: PMID 20154726
- EGF: PMID 16175315, 21942447, 23064031
- EGFR: PMID 16950593, 18768436, 19075277, 20135347, 20941507
- EIF2S2: PMID 25151356
- EIF6: PMID 25151356
- ELK3: PMID 16583263
- ELP1: PMID 27811057
- ELP3: PMID 27811057
- EMSY (EMSY transcriptional repressor, BRCA2 interacting): PMID 19636701
- ENO1: PMID 19655245
- EP300: PMID 26229107
- EPB41L3: PMID 17260099
- EPHB4: PMID 23063927
- EPOR: PMID 19706814
- ERBB2 (erb-b2 receptor tyrosine kinase 2): PMID 10897039, 11222871, 11248153, 11583189, 11970740
- ERBB3: PMID 21638049, 28114269
- ESR1: PMID 17417639, 20104649, 20458558, 20966540, 21501481
- ESR2: PMID 17132221, 19434490, 19548127
- ESRRA: PMID 20961995
- ETS2: PMID 16298037
- ETV4: PMID 21679465
- EVL: PMID 18507500
- EXO1: PMID 25751625
- EZH2: PMID 21903722
- F3 (coagulation factor III, tissue factor): PMID 15562024
- FABP7: PMID 22322885
- FASN: PMID 17089011, 18281512
- FBL: PMID 21466612
- FBXW7: PMID 17588203
- FGD5: PMID 25151356
- FGF10: PMID 18438407
- FGF3: PMID 21936542
- FGF4: PMID 21936542
- FGFR1: PMID 20179196, 21936542
- FGFR2: PMID 17529967, 17529973, 18438407, 37980453
- FHL2: PMID 17682292
- FLACC1: PMID 29915430
- FLNA: PMID 26437033
- FLT1: PMID 23146280, 26124351
- FN1: PMID 24014025
- FOS: PMID 16298037
- FOXA1: PMID 23001124
- FOXM1: PMID 20208560
- FOXP3: PMID 17570480
- FOXQ1: PMID 27129776
- FST: PMID 16298037
- FTO (FTO alpha-ketoglutarate dependent dioxygenase): PMID 23535733
- GALNT16: PMID 29915430
- GDF10 (growth differentiation factor 10): PMID 23180569
- GJA1: PMID 29180066
- GNAI2 (G protein subunit alpha i2): PMID 18925433
- GPER1: PMID 24440569
- GPI: PMID 17659439
- GPNMB: PMID 18507500
- GPX1: PMID 12810669
- GPX2: PMID 18056462
- GPX4: PMID 17634480
- GRB7: PMID 17426702, 19075277
- GRIK2: PMID 30705370
- GSK3B: PMID 35639300
- GSTP1: PMID 25322848
- GUCY1A2: PMID 18507500
- GZMB: PMID 19446661
- H1-2: PMID 17659439
- H19: PMID 28544374
- H2AX: PMID 18925433, 21463514
- H2BC12: PMID 17659439
- H2BC4: PMID 17659439
- H6PD (hexose-6-phosphate dehydrogenase/glucose 1-dehydrogenase): PMID 29295867
- HADHB: PMID 21466612
- HAPLN4: PMID 29915430
- HES1: PMID 20197467, 21036696
- HEY1: PMID 21036696
- HEY2: PMID 21036696
- HEYL: PMID 21036696
- HHEX: PMID 16854221
- HIC1: PMID 20154726
- HIF1A: PMID 24349381
- HMMR: PMID 17922014
- HMOX1: PMID 16298037
- HNRNPK: PMID 21466612
- HNRNPL: PMID 21466612
- HNRNPR: PMID 21466612
- HOXB13: PMID 24239177
- HOXB9: PMID 27182052
- HOXD11: PMID 15818620
- HP: PMID 16597321
- HPSE: PMID 16391819
- HRAS: PMID 12165863, 15958052, 17474063, 19652463, 32621833
- HRG: PMID 19552798
- HSP90AA1: PMID 20562527
- IBSP: PMID 24980816
- ICAM5: PMID 18507500
- IDO1: PMID 18925433
- IFNG: PMID 19446661
- IGBP1: PMID 21339737
- IGF1: PMID 17520698, 18398872
- IGF1R: PMID 21057462
- IGFBP5: PMID 20354179
- IL10: PMID 29582634
- IL1B: PMID 16298037, 17516992, 28212736
- IL24: PMID 16298037, 21671747
- IL6: PMID 16298037, 17516992, 19435922, 19446661
- ITSN2: PMID 18925433
- JAG1: PMID 21036696
- JAG2: PMID 21036696
- JMJD6: PMID 30619488
- JUN: PMID 16298037
- KANSL1-AS1: PMID 29915430
- KCNH1: PMID 17520698
- KDR: PMID 20135347, 35917945
- KIT: PMID 20941507
- KLHDC10: PMID 29915430
- KLHDC7A: PMID 29915430
- KLK10: PMID 16800735
- KMT2D (lysine methyltransferase 2D): PMID 26437033
- KRAS: OMIM 114480
- KRT14: PMID 25330770
- KRT18: PMID 20061804, 25330770
- KRT5: PMID 25330770
- KRT72: PMID 25330770
- KRT8: PMID 20061804
- L3MBTL3: PMID 29915430
- LAMTOR5: PMID 26229107
- LBX1: PMID 19651985
- LDHAL6B: PMID 20562527
- LDHB: PMID 23437403
- LEF1: PMID 27811057
- LEP: PMID 21353530, 35191604
- LEPR: PMID 21353530
- LGR6: PMID 18507500, 23535733
- LIMD2: PMID 18925433
- LINC00671: PMID 29915430
- LLGL1: PMID 16298037
- LLGL2: PMID 28114269
- LOXL2: PMID 19330836, 24014025
- LPAR1: PMID 16298037
- LRRC37A: PMID 29915430
- LRRC37A2: PMID 29915430
- LRRC3B (leucine rich repeat containing 3B): PMID 29915430
- LSP1: PMID 17529967, 20453838
- MACIR: PMID 30705370
- MAL: PMID 19208741
- MALAT1: PMID 29912916, 30349115
- MAN2C1 (mannosidase alpha class 2C member 1): PMID 29915430
- MAP2K7: PMID 21317887
- MAP3K1: PMID 17529967
- MDM2: PMID 26229107
- MDM4: PMID 23535733
- MECOM: PMID 23770046
- MED12: PMID 25038752, 26437033
- MED28: PMID 21942447
- MEIS1: PMID 19776672
- METTL6: PMID 25151356
- MFGE8: PMID 21127199
- MIF: PMID 19602265
- MIR101-2: PMID 24475105
- MIR10A (microRNA 10a): PMID 20099276
- MIR10B: PMID 20099276
- MIR126: PMID 20099276
- MIR127: PMID 20099276
- MIR132: PMID 20099276
- MIR141: PMID 20099276
- MIR145 (microRNA 145): PMID 21463514
- MIR146A: PMID 20099276
- MIR152: PMID 28544374
- MIR200B: PMID 19839049, 20099276
- MIR200C: PMID 19839049, 20099276
- MIR205: PMID 20099276
- MIR206: PMID 20099276
- MIR214: PMID 20099276
- MIR221: PMID 20099276
- MIR222: PMID 20099276
- MIR24-2: PMID 21463514
- MIR29A (microRNA 29a): PMID 20099276
- MIR301A (microRNA 301a): PMID 29763890
- MIR31HG: PMID 29915430
- MIR342: PMID 20099276
- MIR345: PMID 20099276
- MIR429: PMID 20099276
- MIR489: PMID 20099276
- MIR506: PMID 36156333
- MKI67: PMID 15706428, 18768436, 19436038
- MME: PMID 23063927
- MMP1: PMID 23548910
- MMP14: PMID 24014025
- MMP1A: PMID 25330770
- MMP2: PMID 18398872, 18507500
- MMP3: PMID 16298037
- MMP9: PMID 19617202
- MNX1-AS1: PMID 28114269
- MRPL13 (mitochondrial ribosomal protein L13): PMID 21466612
- MRPL19: PMID 21466612
- MRPL9: PMID 21466612
- MRPS22: PMID 21466612
- MRPS23: PMID 25151356
- MRPS28: PMID 21466612
- MRPS7: PMID 21466612
- MST1: PMID 28114269
- MT3: PMID 21170156
- MTDH: PMID 19111877
- MTHFR (methylenetetrahydrofolate reductase): PMID 16777985, 17595805, 28114181
- MTOR (mechanistic target of rapamycin kinase): PMID 30705370
- MTR: PMID 17595805
- MYH9: PMID 28650484
- NAT2: PMID 19692670
- NCOA1: PMID 20332317
- NCOA2: PMID 20332317
- NCOA3 (nuclear receptor coactivator 3): PMID 20332317
- NCOR1: PMID 19781322
- NDRG1: PMID 15341671
- NDUFS3: PMID 21466612
- NFE2L2: PMID 32621833
- NFKBIA: PMID 16298037
- NISCH: PMID 29912916
- NMBR (neuromedin B receptor): PMID 24349381
- NOP9: PMID 18507500
- NORAD: PMID 26942882
- NOS2: PMID 15631943
- NOS3: PMID 15375496, 19671875
- NOTCH1: PMID 21036696, 21679465
- NOTCH2: PMID 21036696
- NOTCH3: PMID 21036696
- NOTCH4: PMID 21036696, 21679465
- NQO1: PMID 18511948
- NQO2: OMIM 114480
- NR2F1: PMID 11850205
- NR2F6: PMID 11850205
- NRCAM: PMID 18507500
- NRG1: PMID 19617202
- NRIP1: PMID 22267197
- NSD2: PMID 24874954
- NSUN6: PMID 28114269
- NUDT17: PMID 29915430
- NUDT2: PMID 20533549
- OCLN (occludin): PMID 17459053, 24014025
- PABPC1: PMID 21466612
- PAEP (progestagen associated endometrial protein): PMID 22296396
- PAK1: PMID 20179234
- PALB2: PMID 28825726
- PARP1: PMID 20941507
- PCBP1: PMID 35639300
- PCDHGB6 (protocadherin gamma subfamily B, 6): PMID 15818620
- PDE2A: PMID 12972520
- PDGFA: PMID 16298037
- PDPK1: PMID 24739482
- PDZK1: PMID 25751625
- PER3: PMID 20625127
- PGR: PMID 19436038, 21501481
- PHB1: OMIM 114480
- PHGDH: PMID 21804546
- PIK3CA: PMID 19196980, 19685490, 20479250, 21633166, 22370636
- PIM1: PMID 16298037
- PIN1: PMID 19671742, 19681904, 32621833
- PLA2G4A: PMID 21119660
- PLEKHD1: PMID 29915430
- PPARGC1B: PMID 20961995
- PPM1D: OMIM 114480
- PPP1R12B (protein phosphatase 1 regulatory subunit 12B): PMID 28650484
- PRC1: PMID 25038754
- PRSS46P: PMID 29915430
- PTEN: PMID 18066063, 19685490, 19968660, 20400965
- PTGS1: PMID 18488158
- PTGS2: PMID 16127422, 16870006, 17285134, 18498876, 18509974
- PTHLH: PMID 22267197
- PTPRD: PMID 18507500
- RAD51: OMIM 114480
- RAD51B: PMID 19330030
- RAD51C: PMID 20400964, 28825726
- RAD54L: OMIM 114480
- RALYL: PMID 21466612
- RARA: PMID 26437033
- RB1: PMID 14672398, 19234134, 20948315
- RB1CC1: PMID 21466612
- RBM3: PMID 19734850
- RBP4: PMID 35191604
- RCCD1: PMID 29915430
- RECQL: PMID 25915596
- RELA: PMID 20154269
- REPS2: PMID 19776672
- RGS2: PMID 16298037
- RIBC2: PMID 21466612
- RIC8A: PMID 29915430
- RMND1: PMID 29915430
- RNF115: PMID 25751625
- RNF182: PMID 18507500
- ROR1: PMID 28114269
- RPL23A: PMID 21466612
- RPL31 (ribosomal protein L31): PMID 21466612
- RPLP2: PMID 29915430
- RPS4X: PMID 21466612
- RPS6 (ribosomal protein S6): PMID 20197467
- RPS6KB2: PMID 20953835
- RPS7: PMID 21466612
- RPS8: PMID 21466612
- RRAD: PMID 17195088
- RSPO3: PMID 17468756
- RUNX2: PMID 32198086
- RXRB: PMID 22322885
- SERPINB2: PMID 16298037
- SERPINB5: PMID 16799634
- SETBP1: PMID 25751625
- SETD2: PMID 26437033
- SFRP1: PMID 18283316
- SFRP2 (secreted frizzled related protein 2): PMID 18283316
- SFRP5: PMID 18283316
- SHMT1: PMID 17595805
- SIM1: PMID 15818620
- SIRT1: PMID 19839049
- SLC10A6: PMID 30186172
- SLC16A3: PMID 22313602
- SLC28A1: PMID 16837820
- SLC2A1: PMID 20197467
- SLC2A10 (solute carrier family 2 member 10): PMID 25151356
- SLC2A2: PMID 19579870
- SLC39A6: PMID 12839489
- SLC67A1: OMIM 114480
- SLCO1B1: PMID 21457551
- SNAI1: PMID 11850205, 24014025
- SNAI2: PMID 11850205
- SNCG: PMID 20595634
- SNX32: PMID 29915430
- SOD2: PMID 17965603, 19385967, 19756960, 20562527
- SPATA18: PMID 29915430
- SPP1: PMID 18949741, 22531848
- SRC: PMID 21357651
- SREBF2: PMID 30394316
- STARD8 (StAR related lipid transfer domain containing 8): PMID 18507500
- STAT3: PMID 14975756
- STAT5A: PMID 15609129
- STC2: PMID 18492817
- STMN1: PMID 17659439
- STXBP4: PMID 29915430
- SULT1A1: PMID 30120701
- SYNE1: PMID 18507500
- SYNJ2: PMID 16298037
- TAFA4: PMID 15818620
- TANK: PMID 16298037
- TBX3: PMID 21098263
- TCL1B: PMID 20228224
- TERT: PMID 23535731
- TFPI2: PMID 16298037
- TFRC: PMID 16904380, 19238537
- TGM2: PMID 19579870
- TLE3: PMID 19075277
- TMEM25: PMID 19776672
- TNF: PMID 16298037, 17516992, 19446661
- TNIP1: PMID 16298037
- TOP2A: PMID 11583189, 12006526, 16234514, 22204715
- TOX3: PMID 17529967
- TP53: PMID 12165863
- TP53BP1: PMID 30705370
- TP53BP2: PMID 28650484
- TP73: PMID 28212736
- TRERF1 (transcriptional regulating factor 1): PMID 19075277
- TRIM12A: PMID 25330770
- TRIM47: PMID 31981573
- TRMT11 (tRNA methyltransferase 11): PMID 30705370
- TRP63: PMID 25739959
- TUBB3: PMID 21781528
- TXN: PMID 30396169
- TYMS: PMID 16723031, 19020767, 21501481
- UBD: PMID 29915430
- UBE2C: PMID 17659439
- UBLCP1: PMID 29915430
- UMPS: PMID 19020767, 19151563
- UPK1B: PMID 25330770
- VDR: PMID 16280049, 22892281
- VEGFB: PMID 23146280
- VEGFC: PMID 18509974, 26124351
- VIM: PMID 21501481, 24014025, 25330770, 27811057
- VPS39: PMID 21466612
- WNT1: PMID 37580403
- WNT10B: PMID 12437293
- WT1: PMID 14961577
- WWOX: PMID 17200365
- XRCC2 (X-ray repair cross complementing 2): PMID 12023982
- XRCC3: PMID 12023982
- YAP1: PMID 28114269, 28524356
- YBX1: PMID 15703814
- ZC3H11A: PMID 25038754
- ZEB1: PMID 19839049, 21501481, 37580403
- ZEB2: PMID 19839049
- ZFP366: PMID 21122099
- ZNF365: PMID 21278746
- ZNF366 (zinc finger protein 366): PMID 20008677
- ZNF404: PMID 29915430
- ZNF432: PMID 18507500
- ZNF667-AS1: PMID 28690657
- ZSWIM5 (zinc finger SWIM-type containing 5): PMID 29915430

Therapeutic target genes (33):
- ABCB1B: PMID 14633655
- AFP (alpha fetoprotein): PMID 18497072
- ARAF (A-Raf proto-oncogene, serine/threonine kinase): PMID 12432273
- AREG (amphiregulin): PMID 11237771
- BAX (BCL2 associated X, apoptosis regulator): PMID 22572619
- CDA (cytidine deaminase): PMID 10811482, 25330770
- CDH1 (cadherin 1): PMID 17520682, 19839049, 23921149, 24014025
- CSF2 (colony stimulating factor 2): PMID 11325840
- CSF3 (colony stimulating factor 3): PMID 12926135, 16076697, 16298037, 17047649, 7541186
- CUL5 (cullin 5): PMID 20949323
- CYP2B1: PMID 10811482, 8640822
- CYP4Z1 (cytochrome P450 family 4 subfamily Z member 1): PMID 37994574
- EDNRB (endothelin receptor type B): PMID 16244791
- ERBB2 (erb-b2 receptor tyrosine kinase 2): PMID 10897039, 11222871, 11248153, 11583189, 11970740
- ESR2 (estrogen receptor 2): PMID 17132221, 19434490, 19548127
- FKBPL (FKBP prolyl isomerase like): PMID 20103631
- GRB7 (growth factor receptor bound protein 7): PMID 17426702, 19075277
- HSPA1B (heat shock protein family A (Hsp70) member 1B): PMID 15665820
- IFNB1 (interferon beta 1): PMID 18608205
- IGFBP7 (insulin like growth factor binding protein 7): PMID 12592389
- IL24 (interleukin 24): PMID 16298037, 21671747
- MALAT1 (metastasis associated lung adenocarcinoma transcript 1): PMID 29912916, 30349115
- MIR200B (microRNA 200b): PMID 19839049, 20099276
- MIR200C (microRNA 200c): PMID 19839049, 20099276
- NECTIN2 (nectin cell adhesion molecule 2): PMID 23758976
- RAF1 (Raf-1 proto-oncogene, serine/threonine kinase): PMID 12432273
- RARB (retinoic acid receptor beta): PMID 16255778
- SLC2A5 (solute carrier family 2 member 5): PMID 15449313
- SLC5A5 (solute carrier family 5 member 5): PMID 12489024
- TFAP2A (transcription factor AP-2 alpha): PMID 16204029
- THBS1 (thrombospondin 1): PMID 9309585
- THEMIS2 (thymocyte selection associated family member 2): PMID 19942713
- TNFSF10 (TNF superfamily member 10): PMID 18483385
